Organism: Canis lupus familiaris
Source: Gene Ontology annotations
Aspect: biological process
Evidence codes: IBA biological aspect of ancestor; IEA electronic annotation

Genes annotated directly (6):
- HELQ (helicase, POLQ like): involved in, IBA
- POLQ (DNA polymerase theta): involved in, IBA
- RAD52 (RAD52 homolog, DNA repair protein): involved in, IEA
- RBBP8 (RB binding protein 8, endonuclease): involved in, IBA; IEA
- RNF138 (ring finger protein 138): involved in, IEA
- SLX4 (SLX4 structure-specific endonuclease subunit): involved in, IEA

GO term: DNA double-strand break processing involved in repair via single-strand annealing
The 5' to 3' exonucleolytic resection of the DNA at the site of the break to form a 3' single-strand DNA overhang that results in the repair of a double strand break via single-strand annealing.
Identifier: GO:0010792
Parent terms: is a DNA double-strand break processing; part of double-strand break repair via single-strand annealing
